Cebpb (CCAAT/enhancer binding protein beta) (part 7 of 8)
Mus musculus, UniBind robust binding sites

Method: ChIP-seq peaks with a well-placed motif match, within 1000 bases of a transcription start site; from most of the collection's experiments

Genes with a site, most supported first, continued:
Or2b4, Adgrf4, Pla2g7, Gm49872, Gm35097, ENSMUSG00000096425, Aars2, Gm16172, Gm49805, Slc22a7, Gm5093, Rftn1, Gm37173, Plcl2, Satb1, Sult1c2, Arrdc5, Rpl36, Gm49842, Tmem232, Gm49930, Gm49931, Rab12, ENSMUSG00000097282, Gm16519,
Emilin2, Ndc80, Ehd3, Gm50030, Crim1, ENSMUSG00000117648, Gm17315, ENSMUSG00000117415, Gm50042, Gm49967, Srbd1, Epas1, Socs5, Ttc7, 4833418N02Rik, ENSMUSG00000105064, Gm10556, Gm34804, ENSMUSG00000094334, Gm50055, ENSMUSG00000117349, ENSMUSG00000117641, Esco1, Gm25116, Gm16072,
Impact, A830021F12Rik, Gm22470, 1700001G01Rik, Dsg3, Nol4, Mir6360, ENSMUSG00000091561, Map3k2, Gm22788, Brd8dc, Snhg4, Gm36989, Mzb1, Ecscr, Cxxc5, Slc4a9, Pcdhb7, Pcdhb9, ENSMUSG00000099111, ENSMUSG00000099157, Pou4f3, Gm94, Ythdc2, Tmed7,
Eif1a, ENSMUSG00000117429, Lvrn, Gm49973, Dtwd2, Gm16283, Hsd17b4, Gm37337, ENSMUSG00000117688, C330018D20Rik, ENSMUSG00000086607, Fbn2, Rps14, Fbxo38, St8sia3os, Alpk2, Gm50246, Gm30094, Gm50119, Impa2, Cep192, 4930549G23Rik, Mex3c, Haus1, 4931439C15Rik,
Rbfa, Zfp236, ENSMUSG00000118012, 2210420H20Rik, Gm50356, Gm5691, ENSMUSG00000117739, Pitpnm1, Cabp4, Gpr152, Pold4, Lrfn4, Ctsf, Brms1, Cd248, LOC132660285, Gm50208, ENSMUSG00000098865, Syvn1, Cdc42bpg, Naa40, Rcor2, ENSMUSG00000099923, Snord22, Gm23246,
Gm22680, Tmem179b, B3gat3, ENSMUSG00000064032, Gm50268, Ms4a4c, ENSMUSG00000067555, Stx3, Glyat, Gm32256, Vps13a, ENSMUSG00000046388, Rorb, Mamdc2, Gm20407, Cdc37l1, Ric1, Ifit3b, Ccnj, Pik3ap1, ENSMUSG00000118236, Scd1, Gm29594, As3mt, Gm50430,
Gm50393, Gm50186, Nrap, Gm32441, Gfra1, Hspa12a, Emx2os, ENSMUSG00000043623, Fam204a, Eif3a, Gm13391, Mir669b, Mir669f, Mir466f-1, Mir669e, Mir466m, Cubn, Slc39a12, Malrd1, A930004D18Rik, Commd3, Gm13347, Gm13346, Psd4, ENSMUSG00000082307,
ENSMUSG00000088571, Npdc1, Lcn5, ENSMUSG00000082357, Inpp5e, Gm20532, ENSMUSG00000082951, Mymk, Gm25541, Gm13421, Ak8, Spaca9, ENSMUSG00000083115, Gle1, Abl1, Gm13427, LOC139307843, ENSMUSG00000086216, Gm37169, Ttc16, Ptrh1, ENSMUSG00000085087, Gm23546, Or1j22-ps1, Gm16523,
Qtman, Gm13484, Stam2, Gpd2, Gm13531, Gm13533, ENSMUSG00000086129, Ccdc148, Pkp4, Gm13574, Grb14, Gm13595, Gm38377, Sp3os, Sp9, ENSMUSG00000085387, Gm28640, Hoxd9, Gm28793, ENSMUSG00000082152, Gm13656, Ift70a1, Gm13649, Gm13661, ENSMUSG00000083284,
ENSMUSG00000081801, Fam171b, Or12e1, Or4p22, Ptprj, ENSMUSG00000085471, Kbtbd4, Ndufs3, Arhgap1, ENSMUSG00000065683, ENSMUSG00000076233, Cstf3, Prrg4, Rcn1, Dnajc24, ENSMUSG00000074981, Mpped2, ENSMUSG00000082066, Ano3, Or4f6, Gm22676, Gm13966, G630016G05Rik, Eif2ak4, Rmdn3,
Dnajc17, Zfyve19, Chp1, ENSMUSG00000081416, Itpka, Capn3, Snord3b-ps2, ENSMUSG00000081967, Rps12-ps10, Shf, Coxfa4l3, Sqor, Ctxn2, Fbn1, ENSMUSG00000053615, Adra2b, Gm10762, Gm24451, Snord110, Vps16, Ddrgk1, Mavs, Adra1d, Mcm8, Trmt6,
ENSMUSG00000085071, ENSMUSG00000082313, Zfp133-ps, Smim26, Gm23598, Rad21l, Defb26, Pdrg1, Dynlrb1, Gss, ENSMUSG00000085010, Eif6, Gm16098, Fer1l4, Cpne1, Rbm12, Gm28036, Norad, Gm14225, Gm14231, Hnf4a, Wfdc5, Slc12a5, Slc35h1, Trp53rka,
Gm28163, Gm11468, Spata2, Ube2v1, ENSMUSG00000087648, Nfatc2, Ankrd60, Edn3, Gm14418, Psma7, Ss18l1, Rps21, Mir3091, ENSMUSG00000084033, Stmn3, ENSMUSG00000082786, ENSMUSG00000083397, ENSMUSG00000098982, Hnf4g, Pex2, Gm37813, A930001A20Rik, Gm7132, Gm6321, Mecom,
Ccdc39, Dnajc19, Gm43205, Adad1, Cetn4, Bbs12, Gm43439, 4930594O21Rik, Spry1, Gm42922, Gm43820, Gm42920, ENSMUSG00000092891, 1700017G19Rik, Gm2328, Pcdh18, Gm5103, Gm37170, Gm2447, Lhfpl6, Gpr171, Gm5709, Mfsd1, Gm37380, Gm23484,
Gm37784, Gm25846, Fnip2, Etfdh, 4930579G24Rik, ENSMUSG00000104043, Mab21l2, Bcan, Slc25a44, Mir7011, Rit1, Kcnn3, Gm23723, Gm43712, Jtb, S100a5, ENSMUSG00000105476, Lce1j, Gm128, Gm4349, Nudt17, Hsd3b2, Gm22341, Gm43121, Gm12490,
ENSMUSG00000104685, Gm42677, Gm27024, Gm43387, Dclre1b, Ap4b1, Gm43064, Phtf1, Wdr77, Atp5pb, Gm42890, Chil6, Slc16a4, Atxn7l2, Mybphl, Henmt1, Gm43749, Gm22337, Frrs1, Gm18430, Gm9353, C230031I18Rik, ENSMUSG00000105116, Gm42525, Gm43355,
4930539C22Rik, ENSMUSG00000083610, Dnajb14, Gm15460, Gm43691, Rap1gds1, Mir6381, Gm24457, Rpl36a-ps2, 4930503B20Rik, Gm43473, Adgrl4, ENSMUSG00000099114, Msh4, Gm6510, ENSMUSG00000106632, Tmem68, Tgs1, 4930423M02Rik, Ubxn2b, ENSMUSG00000083220, Esrp1, Cdh17, Gm11855, Gm11864,
ENSMUSG00000088809, ENSMUSG00000087049, Gm11933, Casp8ap2, Ankrd6, Akirin2, Slc35a1, Zfp292, Stoml2, Tpm2, 5730488B01Rik, Tomm5, Hemgn, Tbc1d2, Mir1958, Ppp3r2, Gm12509, Actl7a, Ctnnal1, Frrs1l, ENSMUSG00000073846, Mir3095, Gm12579, Ugcg, Mup20,
Zfp37, Zfp618, Mir455, ENSMUSG00000087540, Adamtsl1, Rps6, Gm12638, ENSMUSG00000095898, ENSMUSG00000084939, Nfia, ENSMUSG00000083644, Angptl3, ENSMUSG00000073789, Gm12795, Dynlt5, Gm12722, Ttc4, ENSMUSG00000028612, Foxe3, Cyp4a14, Mob3c, Gm12951, ENSMUSG00000081459, ENSMUSG00000086890, Gm22980,
Snord38a, ENSMUSG00000096280, Gm12857, Ccdc30, Adprs, Phc2, Bsdc1, ENSMUSG00000083757, Atp5if1, Stx12, Pigv, Sh3bgrl3, Man1c1, Mir700, Stpg1, ENSMUSG00000059291, ENSMUSG00000085833, ENSMUSG00000085823, Sh2d5, Kif17, Micos10, ENSMUSG00000086159, ENSMUSG00000085395, Epha2, ENSMUSG00000093180,
Srarp, Agmat, Ctrcos, ENSMUSG00000081838, Gm52990, Gm13224, Fbxo44, Fbxo2, Ube4b, Rere, ENSMUSG00000085097, Phf13, Plekhg5, Gm13115, Lrrc47, Arhgef16, Prdm16os, Plch2, Ccnl2, Plekhn1, Noc2l, Vmn2r129, Ankib1, ENSMUSG00000093159, Gm22897,
ENSMUSG00000106272, Cdk14, Gm43728, Cfap69, Sema3d, Gm43519, Gm43489, Fastk, 1700022A21Rik, Gm26648, Wdr86, ENSMUSG00000092344, Paxip1, Lmbr1, ENSMUSG00000097561, ENSMUSG00000078182, 3110082J24Rik, Emilin1, Abhd1, ENSMUSG00000107265, ENSMUSG00000106654, Lrpap1, Htra3, Tbc1d14, Gm42936,
Zfp518b, Gm42528, Nkx3-2, Mir6414, Cpeb2, Ldb2, Gm43427, Gm7988, Ppargc1a, C130083M11Rik, 8030423F21Rik, Smim20, Gm45495, Gm25608, Gm3716, ENSMUSG00000097668, Rfc1, Apbb2, Yipf7, Sgcb, Gm43799, Polr2b, Noa1, Rpl7-ps7, Stap1,
Ythdc1, Sult1d1, ENSMUSG00000093082, 1700063O14Rik, Mir1961, ENSMUSG00000087791, Hnrnpd, 5430416N02Rik, ENSMUSG00000098711, ENSMUSG00000098793, Gm42690, Gm43273, Ptpn13, Gm43333, Sparcl1, Zfp951, Gbp9, Tgfbr3, Glmn, Rpap2, Ube2d2b, Rpl5, Pigg, Gm43081, ENSMUSG00000104904,
Slc49a3, ENSMUSG00000060730, Crlf2, Gm15446, Gm43119, Ccdc121rt3, Gm43246, Gm42161, Ssh1, Sppl3, Cabp1, Gcn1, 4933424N20Rik, Rfc5, ENSMUSG00000086075, ENSMUSG00000098072, Gm43068, Oas2, Gm44574, Gm43797, Hcar1, Mphosph9, Tctn2, Dnah10, ENSMUSG00000106082,
Kctd7, Caln1, Galnt17, Gm42885, Rfc2, Styxl1, Mdh2, Mir7035, Vgf, ENSMUSG00000106058, Gm36266, ENSMUSG00000081228, Cops6, Prkar1b, ENSMUSG00000095016, Chlsn, Zfp12, Rnf6, Wasf3, Gm34333, Rpl21, ENSMUSG00000106733, 2210417A02Rik, ENSMUSG00000087647, Gm43150,
Gm43129, Gm43196, ENSMUSG00000106734, Gm44094, Gm8428, Samtor, Ppp1r3a, ENSMUSG00000093317, Gm36503, Capza2, Gm42573, Gm20756, Impdh1, Garin1b, Tnpo3, Gm24536, Gm13725, ENSMUSG00000065343, Gm13833, ENSMUSG00000104030, Akr1b10, Gm13861, 1700065J11Rik, Mir490, Ssbp1,
Tas2r108, Or9a4, Trbv3, Try5, Tmem139, Zyx, Gm44032, Or2f1, Ezh2, Rpl31-ps7, Zfp777, ENSMUSG00000092928, ENSMUSG00000044211, Gimap4, ENSMUSG00000098536, Hoxa7, Gm5306, Scrn1, Plekha8, Lsm5, Gm20674, Herc3, Igkv15-101, Tgoln1, Gm37969,
Suclg1, Jkampl, 1700065L07Rik, Gm44435, Gm6312, Gm45145, Mob1a, Tet3, Stambp, Gm44012, C87436, Gm44415, ENSMUSG00000084613, Gkn3, Sec61a1, Gm44430, Mgll, ENSMUSG00000097730, ENSMUSG00000107432, 4933427D06Rik, Vmn1r-ps26, Iqsec1, ENSMUSG00000108784, Tafa1, Gm23703,
ENSMUSG00000105902, ENSMUSG00000084547, Cpne9, Ogg1, Gm15492, Gm26982, Gm44157, Gm43929, ENSMUSG00000107434, Zfp9, Wnk1, Slc6a12, Slc2a3, Gm5112, ENSMUSG00000107552, Gpr162, Gm24175, Gm44259, Gm42811, ENSMUSG00000107060, Tead4, Nrip2, Gm15862, ENSMUSG00000107800, Klrb1c,
Klrd1, Klrc2, Gm44118, Tas2r146-ps1, ENSMUSG00000107602, Borcs5, Pde3a, ENSMUSG00000100707, Gm15687, ENSMUSG00000087277, ENSMUSG00000083962, ENSMUSG00000108161, Itpr2, Tm7sf3, Klhl42, Ergic2, AU018091, Gm20553, ENSMUSG00000082093, Cdc42ep5, Zfp787, Gm45841, Zim2, Zim1, Vmn1r78,
Sult2a2, Sae1, Gm5586, Psg16, Gm19345, Vmn1r-ps85, V1rd19, Zfp235, Zfp108, ENSMUSG00000088354, Lypd5, Kcnn4, Zfp526, Axl, Itpkc, Map3k10, Actn4, Gm26604, Fam98c, ENSMUSG00000099098, 2200002D01Rik, Gm26920, Zfp566, Capns1, Nfkbid,
Rbm42, Hamp2, ENSMUSG00000104113, Gpi1, ENSMUSG00000086631, Ankrd27, Rgs9bp, Gm37452, Gm38340, ENSMUSG00000108507, Zfp939, ENSMUSG00000046372, Zfp976, Gm44540, Nkg7, Klk1b4, Gm44646, ENSMUSG00000109111, Kcna7, Bax, Tulp2, Gm45808, Sack1e, Cyth2, Gm45444,
Kdelr1, Nomo1, ENSMUSG00000110060, ENSMUSG00000110416, Ptpn5, ENSMUSG00000077110, ENSMUSG00000102068, Gm45282, Siglech, Gm19187, A230006K03Rik, Mkrn3, Gm44765, Gm45212, Gm18988, Gm45080, Gm44752, ENSMUSG00000108846, 4930402F11Rik, ENSMUSG00000091890, Gm45059, ENSMUSG00000108506, ENSMUSG00000108757, Gm45206, Homer2,
Gm44916, A530021J07Rik, Gm44724, Gm44723, Gm44827, Ctxnd1, Sytl2, Gm31663, Thrsp, Clns1a, Rsf1os2, Capn5, Gm44978, Pold3, Gm37716, Dnajb13, Plekhb1, Mir3102, Or52k2, Gm45687, Or52ae7, Or52e8b, Or56a5, Apbb1, Or10a5,
Or5p50, Ascl3, Snora23, ENSMUSG00000099211, ENSMUSG00000108401, Nucb2, Xylt1, ENSMUSG00000109445, ENSMUSG00000109036, Il21r, Gm10155, Tbx6, Aldoa, Maz, Zfp771, Orai3, ENSMUSG00000108696, Tial1, ENSMUSG00000109104, 2310057M21Rik, 1700120G07Rik, C030029H02Rik, C230079O03Rik, Gm45613, Fuom,
Cyp2e1, Cimap1a, Nlrp6, Pgghg, Prr33, Gm38321, Gm37235, Tnfrsf22, Gm44930, Camsap3, Ccl25, Gm36956, ENSMUSG00000092092, Arglu1, 4933430N04Rik, ENSMUSG00000109029, ENSMUSG00000085573, Rab20, ENSMUSG00000096957, Cars2, F7, ENSMUSG00000110278, Gm16350, Gm21092, Mrps31,
Fgfr1, Pomk, Gm45580, Zfp703, ENSMUSG00000109674, Gtf2e2, Dctn6, Leprotl1, ENSMUSG00000110015, Pcm1, Gm45753, Gm45458, ENSMUSG00000086190, Spcs3, Galnt7, Cpe, Gm45445, ENSMUSG00000064905, Csgalnact1, Zfp930, Zfp964, Gm20422, Tmem161a, Rex1bd, Gm45546,
Gdf15, Jak3, ENSMUSG00000110685, Cib3, Gm11034, Gm45705, Ednra, 1700092C02Rik, Slc10a7, Gm45602, Gm39288, Otud4, Usp38, ENSMUSG00000082136, Or10k2, Prkaca, Rfx1, C330011M18Rik, Rtbdn, Neto2, Abcc12, Chd9, Rbl2, Gm36243, Gm28516,
Gapdh-ps16, Gins3, Got2, Cdh11, 1600027J07Rik, Cklf, Gm45711, Cmtm1, Cmtm2b, ENSMUSG00000078953, Dync1li2, Gm8798, Ces3b, B3gnt9, Elmo3, Lrrc36, Esrp2, 1810019D21Rik, 1110028F18Rik, Has3, Rpl10-ps2, Cog8, Nip7, Nob1, Mir140,
Dhodh, Zfp612, Cmtr2, Gm45712, 4933408N05Rik, Gm15655, Crispld2, ENSMUSG00000064642, Klhdc4, ENSMUSG00000077421, Gm15775, Trim67, Egln1, Tarbp1, Gm45805, Tomm20, ENSMUSG00000075864, 4930433N12Rik, Gm31138, Alkbh8, Kbtbd3, Gm48640, Gm19324, Phxr4, Gm48142,
ENSMUSG00000111508, Col5a3, Icam4, Mir1946b, Spc24, Zfp810, Anln, Gm48652, Matcap2, Septin7, Gm16071, Gm47778, Kirrel3, ENSMUSG00000110774, Or8n1-ps1, Or8g25-ps1, Or8g36, Or10d4c, Or8g53, ENSMUSG00000111189, ENSMUSG00000111337, Tlcd5, Gm29961, Thy1, ENSMUSG00000111415,
Nlrx1, Hinfp, ENSMUSG00000111082, Ube4a, Gm47964, Bace1, Apoa1, Apoa4, Gm47544, Zpr1, Gm31816, ENSMUSG00000080401, Plet1os, Ppp2r1b, Gm47854, Gm8959, Zc3h12c, Rab39a, Dmxl2, Psma4, Gm47886, Ube2q2, Fam219b, ENSMUSG00000097445, Rps11-ps1,
Arih1, Paqr5, ENSMUSG00000088743, Anp32a, Pias1, 1700055C04Rik, Tipin, Ints14, Igdcc4, Spg21, Pif1, Gm10646, Ice2, ENSMUSG00000111631, Rfx7, Bcl2l10, Gm47795, Gclc, ENSMUSG00000111336, ENSMUSG00000111492, Gm20648, Gm8226, Gm28625, Gm48831, ENSMUSG00000111418,
Ube3d, Tbx18, ENSMUSG00000084703, ENSMUSG00000081520, U2surp, ENSMUSG00000100522, Spsb4, Rbp2, Gm47147, Gm46999, Gm37563, Nudt16, Gm22720, Tlr9, Rnf123, Usp4, Ndufaf3, ENSMUSG00000103103, Gm37714, ENSMUSG00000103785, Ccdc12, Pth1r, ENSMUSG00000089082, Gm52983, Glb1,
Tmppe, ENSMUSG00000080848, Gm31410, ENSMUSG00000098161, Itga9, Dlec1, Gm26448, ENSMUSG00000111533, Cck, Gm47113, Gm47137, Gm47140, Lars2, Ccr3, Ebp, ENSMUSG00000082198, 5730405O15Rik, Mir222, Nkrf, ENSMUSG00000080896, Rtl8b, ENSMUSG00000058932, Gm14633, ENSMUSG00000089177, Gm14705,
Tmem185a, ENSMUSG00000080829, ENSMUSG00000065935, Zfx, Spin4, Amer1, Gm14802, ENSMUSG00000083897, Gm26992, Rps12-ps1, ENSMUSG00000099287, 5730416F02Rik, Tasl2, Armcx6, Radx, Prps1, Mid2, Col4a6, Tmem164, ENSMUSG00000106151, ENSMUSG00000082106, Wnk3, Gm7158, ENSMUSG00000083823, ENSMUSG00000077743,
Gm15172, Rs1, Rai2, Txlng, Gm15207, ENSMUSG00000064428, Siah1b, Gm22023, Ofd1, Trappc2, Prps2, Asmt, Kdm5d, Gm37363, Atp6v1h, Oprk1, Gm19026, St18, ENSMUSG00000086195, Gm29520, Cops5, Gm29273, Gm37162, ENSMUSG00000099183, Gm38120,
ENSMUSG00000054493, Msc, Sbspon, Gm7568, Tfap2b, Gm24723, 6720483E21Rik, Gm28287, Mir30a, Mir30c-2, Gm27028, Gm28822, Gm20172, Gm37895, Gm9884, Spata31e2, Gm19028, ENSMUSG00000086727, Gm28644, Bend6, Gm28419, Amer3, ENSMUSG00000045815, Gm38049, Fer1l5,
Actr1b, Tmem131, ENSMUSG00000095944, Lipt1, Lyg1, Gm16152, Aff3, Gm37309, Rpl31, Rfx8, Il1r2, Il18r1, ENSMUSG00000094136, Mrps9, ENSMUSG00000094497, Gm28151, Gm38090, ENSMUSG00000100530, Gm20118, Gm29325, Gm3940, Gm5976, Gm53065, Rps27a-ps1, 1700019A02Rik,
Ormdl1, Pms1, Gm28778, ENSMUSG00000099450, Gm37633, Ccdc150, Rftn2, ENSMUSG00000097649, Mars2, Boll, Btf3-ps17, Gm8531, ENSMUSG00000100309, Gm22371, ENSMUSG00000101151, ENSMUSG00000099719, Gm55816, Fzd7, ENSMUSG00000103821, Gm36943, Gm4208, Cmklr2, 1700039I01Rik, Fastkd2, Mdh1b,
Plekhm3, ENSMUSG00000090042, Map2, Gm25832, Rpl31-ps14, Gm37957, Gm29114, Atic, 4933417E11Rik, Mreg, Mir1928, Gm37931, Gm37733, Wnt10a, A630095N17Rik, Chpf, Tmem198, Gm15183, Gm5257, Mir6352, Acsl3, Utp14b, Gm29187, Wdfy1, ENSMUSG00000104497,
2310015K22Rik, Gm29125, ENSMUSG00000102721, Irs1, Gm28942, ENSMUSG00000100744, Agfg1, Gm47959, Gm18304, Gm29284, Sp140l1, Gm16038, Sp140l2, ENSMUSG00000087538, Gm37152, Nppc, Dis3l2, Gm29097, Alpi, Efhd1, Gigyf2, Scarna6, Gm15368, Gm4753, Drc11,
4930434B07Rik, Mlph, Rab17, Ube2f, Otos, Rnpepl1, 5033417F24Rik, Bok, Gm7889, B230216N24Rik, ENSMUSG00000096085, Gm29461, Gm7967, ENSMUSG00000101297, Gm37779, ENSMUSG00000054006, Serpinb3a, Serpinb3d, Gm15391, Gm38212, Dsel, LOC139355246, Mir6346, Gm8321, Inhbb,
Tmem177, Tmem37, Gm29345, ENSMUSG00000101791, ENSMUSG00000083582, Gm25578, Gm8451, Gm38248, Cxcr4, Fcamr, Mapkapk2, Gm29488, Gm37676, Dstyk, Gm28441, Prelp, Elf3, Timm17a, Gm36938, Gm37759, Inava, Gm26781, ENSMUSG00000104360, ENSMUSG00000104118, Mir181b-1,
Mir181a-1, ENSMUSG00000098206, ENSMUSG00000088564, ENSMUSG00000104291, ENSMUSG00000085361, Zbtb41, Aspm, Gm37604, Glrx2, Gm38269, ENSMUSG00000087627, Pla2g4a, Hmcn1, ENSMUSG00000103238, Rgl1, Gm15479, Rgs8, Gm28286, Cacna1e, Cep350, ENSMUSG00000102833, Gm37648, 4930562F17Rik, ENSMUSG00000073528, Gm24719,
4930562F07Rik, Gm23212, Snord47, Gm50452, Gm25789, Snord80, ENSMUSG00000105780, Gm37638, Gm22671, Prrx1, F5, Gm32391, Gm20743, ENSMUSG00000088618, Cd247, Gm37469, Styxl2, Tmco1, Gm20711, Gm38381, Pbx1, ENSMUSG00000058622, Rgs5, Gm15852, Gm26110,
ENSMUSG00000098356, Cfap126, Dedd, Klhdc9, Tstd1, ENSMUSG00000073492, Dcaf8, Gm36937, Pigm, Cfap45, Gm26077, Aim2, Ifi202b, Ifi205, Or10x1, Fh1, Gm36992, ENSMUSG00000084749, Gm37106, ENSMUSG00000099303, Gm24919, Gm37390, Mixl1, Nvl, Cnih4,
ENSMUSG00000081214, Dnah14, Gm8197, Gm38079, ENSMUSG00000090533, Gm37223, ENSMUSG00000077571, Mir664, ENSMUSG00000104394, Ptpn14, Prox1, Rps6kc1, Pacc1, Gm2272, Nek2, 1700034H15Rik, Sertad4, Utp25, Gm37691, 4930503O07Rik, ENSMUSG00000103776, Cd34, ENSMUSG00000099208, Gm8155, Mtrf1l,
Gm47755, Gm21321, Gm46209, Gm24726, Gm48743, Samd5, Stxbp5, ENSMUSG00000112146, 4930598N05Rik, Gm31904, Gm48326, Rab32, 4930567K20Rik, Plagl1, Gm32172, Gm48845, Gm40603, Gm9535, Gm20125, ENSMUSG00000091367, ENSMUSG00000110737, Gm48546, Il22ra2, ENSMUSG00000110958, Slc35d3,
Mtfr2, Gm26577, Gm33728, ENSMUSG00000094033, Eya4, Gm40614, Samd3, Mtcl3, ENSMUSG00000056316, Echdc1, ENSMUSG00000110830, Gm48093, Gm47702, Gm47908, Calhm4, Col10a1, Gm48486, Gm48839, ENSMUSG00000081873, F930017D23Rik, 1700027J07Rik, Mir1929, Prdm1, Gm26016, Popdc3,
Gm15934, Lin28b, Hace1, Gm47502, Gm47571, ENSMUSG00000088280, Fam162b, Ros1, Nepn, Gm47623, Tbc1d32, Gm24285, P4ha1, ENSMUSG00000091184, Anapc16, Ascc1, ENSMUSG00000112592, Pald1, Gm47594, Mir5108, Tspan15, Ddx21, Gm47257, Stox1, Ccar1,
ENSMUSG00000112411, Sirt1, ENSMUSG00000112793, Gm48022, ENSMUSG00000112566, ENSMUSG00000112748, Gm20609, ENSMUSG00000112168, ENSMUSG00000112686, Gm5779, Susd2, Mmp11, Zfp280b, LOC139637955, Pcnt, Lss, Pfkl, ENSMUSG00000112652, Pdxk, Plpp2, Shc2, Gm47163, Gzmm, Polrmt, Arid3a,
Cnn2, Pwwp3a, Apc2, ENSMUSG00000089228, Klf16, Ap3d1, Jsrp1, Sppl2b, Lsm7, Diras1, Gm16099, Mir6913, Gm48551, Gna15, Gm47697, Tle2, Gm15917, AU041133, Gm38560, Washc4, 4930463O16Rik, Ckap4, Pwp1, Pah, Gnptab,
Gm48108, Spic, Utp20, Anks1b, ENSMUSG00000111104, ENSMUSG00000110794, Gm49783, Elk3, ENSMUSG00000090159, Gm48718, Ube2n, ENSMUSG00000089618, ENSMUSG00000112439, Gm24433, Gm48428, Gm48521, Lum, Epyc, Gm34297, ENSMUSG00000112647, Poc1b, ENSMUSG00000112544, Gm48085, ENSMUSG00000112737, Rlig1,
Alx1, Gm17028, Slc6a15, Otogl, Ppp1r12a, Zdhhc17, Bbs10, Gm47864, Gm47492, Gm47534, Taf7l2, Cnot2, Gm31593, D630029K05Rik, Gm10271, ENSMUSG00000112458, Gm47341, Tmbim4, Hmga2, Msrb3, ENSMUSG00000086522, Srgap1, Avpr1a, Mon2, Gm18510,
Gm45604, Ctdsp2, Pip4k2c, Gli1, Ankrd52, Mir6914, Smarcc2, Gm9176, Tmem198b, Or6c202, Or6c205, Or6c215, ENSMUSG00000107399, Or6c33, Gm18755, Sfi1, Gm12735, Patz1, Selenom, Mtfp1, Tbc1d10a, Nipsnap1, Ap1b1, Ewsr1, Pkd1l1,
Gm11992, Sun3, 4930512M02Rik, Gm25058, ENSMUSG00000086584, Sec61g, ENSMUSG00000101316, Ppp3r1, Spred2, Gm12030, ENSMUSG00000085035, Gm26253, 1700061J23Rik, Dema1, Sanbr, ENSMUSG00000081767, ENSMUSG00000088502, ENSMUSG00000068314, Rpsa-ps5, Mtif2, ENSMUSG00000083917, Erlec1, Nsg2, Fbxw11, ENSMUSG00000085240,
ENSMUSG00000064577, Gm12124, ENSMUSG00000081571, Gm12131, ENSMUSG00000082295, ENSMUSG00000080749, Ccng1, ENSMUSG00000085533, ENSMUSG00000092889, Gm12158, Gm12160, Gm12162, Adam19, Rpl9-ps2, Gm23039, 9930111J21Rik1, Or2y1d, Mrnip, Mgat4b, Mir6919, Or1x2, Gm12201, ENSMUSG00000084744, Sar1b, Gdf9,
Shroom1, Gm74490, Il4, Pdlim4, ENSMUSG00000084212, Gpx3, Gm2a, Sap30l, Or2t48, Lypd8l, Or2t45, Or5af1, Rnf187, ENSMUSG00000095136, Flii, Map2k3, Map2k3os, Mapk7, Adora2b, Tekt3, Hs3st3a1, ENSMUSG00000086490, Myh13, Pik3r5, Ctc1,
Tmem107, Alox12b, Chd3, Kdm6bos, Wrap53, Sox15, Slc35g3, Zbtb4, Gm12311, Alox12, Gm12313, Vmo1, Mink1, Slc25a11, Rnf167, Mir6925, Rpl23a-ps2, Gm48818, Slc13a5, ENSMUSG00000086951, Shpk, Trpv3, Or1a1, Or1a1b, Or1p1,
Pafah1b1, Gm24211, Tsr1, ENSMUSG00000106179, Rpa1, Smyd4, Mir22, Scarf1, Rph3al, Slc6a4, ENSMUSG00000087398, Nsrp1, Mir423, Ssh2, Ankrd13b, Gm12732, Nek8, Pigs, Sarm1, Poldip2, Vma12, Ift20, Tnfaip1, AU040972, Gm25867,
Utp6, Adap2os, Myo1d, 5530401A14Rik, Ccl7, Tmem132e, Lig3, Gm11423, Nle1, Snord7, Rasl10b, Mmp28, Ccl4, Lhx1os, 2210409E12Rik, Nog, ENSMUSG00000083268, Nme1, Nme1-nme2, Lrrc59, Fam117a, Gm9796, Mir3063, Igf2bp1, Gm29202,
ENSMUSG00000078706, ENSMUSG00000075589, Pnpo, Gm11594, Spmap1, Gsdma3, Med24, Rapgefl1, Top2a, Krt222, Krt25, Krt20, Krt39, Krtap2-4, Krtap4-2, Krtap4-7, Gm14188, Krt14, Gm11597, ENSMUSG00000087265, Gm12348, Mir7116, Acly, Kcnh4, Retreg3,
Tubg1, ENSMUSG00000092762, Ezh1, Vps25, Cntd1, ENSMUSG00000086347, ENSMUSG00000064702, ENSMUSG00000065251, Gm11627, Adam11, Nsf, Gm11659, Gm11661, Gm11662, Ace, Kcnh6, Gh, ENSMUSG00000083356, Gm11715, Psmd12, Helz, ENSMUSG00000059706, Prkca, Mir7223, ENSMUSG00000084978,
ENSMUSG00000082544, Axin2, Prkar1a, 1700012B07Rik, ENSMUSG00000085985, 4732490B19Rik, Sstr2, Gm11736, ENSMUSG00000085844, Rpl38, Trim80, Gga3, Mrps7, Slc25a19, Mir5621, ENSMUSG00000087064, Acox1, Ten1, Evpl, Galr2, Exoc7, Rpl36-ps1, Snhg16, Gm11730, Tmem235,
Socs3, C1qtnf1, ENSMUSG00000077065, Gm11761, Gm11766, Cep131, ENSMUSG00000085501, ENSMUSG00000084983, Ccdc57, Gm11792, Tex19.2, Ogfod3, Hexd, Rab10, Gm48511, ENSMUSG00000077830, Gm48001, Gm31938, Fam228a, Atad2b, 2810032G03Rik, Gm48076, Pum2, Osr1, 9530020I12Rik,
Smc6, Gen1, Gm4929, Gm18114, Gm36372, Gm48605, Gm22303, Asap2, Gm48896, Sox11, Myt1l, Pxdn, Lamb1, Gm48808, ENSMUSG00000112779, Gm48809, Gm47948, ENSMUSG00000092931, Gm18025, Prps1l1, ENSMUSG00000065195, Ahr, Gm48236, Gm48237, Gm46317,
Gm18442, Gm18939, Zfp277, Gm19441, Gm47374, Ap4s1, 1700031P21Rik, Gm46328, Rpl31-ps17, Brms1l, Ttc6, ENSMUSG00000112911, ENSMUSG00000112649, Gm22973, Trappc6b, Gm24233, Gm29809, ENSMUSG00000113429, Togaram1, Gm31447, Gm19221, Sav1, Gm29587, ENSMUSG00000113031, Churc1,
Gphn, Gm48226, Gm8275, ENSMUSG00000049246, Ttc9, ENSMUSG00000064714, Gm48242, ENSMUSG00000084705, Rgs6, Pnma1, Gm17193, Tgfb3, Ift43, ENSMUSG00000094635, Gm48564, 5430427M07Rik, Gm47804, Gm21051, Gm47998, Gm47139, Gm47138, Gm47207, Gm48586, Gm53034, Itpk1,
Gm28373, Gm21971, Cox8c, Gm45777, Gm28577, Serpina9, Serpina4-ps1, Serpina3a, Serpina3h, 1700121N20Rik, Gm16085, Gm16084, ENSMUSG00000082203, ENSMUSG00000112981, DQ267100, ENSMUSG00000099132, Mir543, Mir666, ENSMUSG00000112940, Gm34785, Gm47195, 6030440G07Rik, Ckb, Gm19195, ENSMUSG00000113926,
Mir6939, Zbtb42, Cdca4, Jag2, Btbd6, Brf1, ENSMUSG00000104729, Ighg2b, Ighd2-3, ENSMUSG00000076655, Gm37961, ENSMUSG00000103271, Ighv7-3, Ighv9-4, Ighv6-4, Ighv1-5, ENSMUSG00000098357, Ighv10-3, ENSMUSG00000095761, ENSMUSG00000102528, Ighv1-48, Gm7019, Mir6388, Ighv1-71, Ighv1-82,
ENSMUSG00000088797, Tasor2, Gm47905, Gm28465, Gm8725, Gm48327, Gm47487, Gm47322, Gm5445, Heatr1, Gm2544, Gpr137b, Gm48017, Gm26645, Gm48778, Trgv4, Gm47665, ENSMUSG00000113313, Trim27, Or2b7, Or2b2b, H2ac13, H2bc13, Pom121l2, H4c9,
Vmn1r217, Vmn1r-ps135, H4c6, Gmnn, Nrsn1, ENSMUSG00000082161, Gm11351, Prl8a6, Prl8a9, D930007J09Rik, Gm11383, Serpinb6e, Ripk1, Gm6129, Fam217a, Gm48766, Gm47711, Gm49350, 4930579J19Rik, ENSMUSG00000096932, Gm47352, Mir5124a, Phactr1, Gm47597, Gm20751,
Gm47781, ENSMUSG00000113492, Gm34276, ENSMUSG00000078915, Gm34466, Gmpr, Gm24620, Gm18807, ENSMUSG00000114681, ENSMUSG00000095214, ENSMUSG00000094886, ENSMUSG00000113888, Fbxw17, 4930518P08Rik, Gm47554, S1pr3, Diras2, ENSMUSG00000065771, Faf2, 5330429C05Rik, Zfp346, Nsd1, Slc34a1, Prr7, Tgfbi,
Idnk, Gm48295, Gkap1, Mir6369, Slc28a3, Ntrk2, ENSMUSG00000114490, Gas1, Gm48488, 4930486L24Rik, Zfp808, Zfp1008, ENSMUSG00000095020, Gm47603, Gm30709, Ercc6l2, Gm49230, Gm4935, Cntnap3, Gm48221, Zfp998, Gm48413, Gm48824, Zfp456, Gm28041,
ENSMUSG00000044081, Zfp65, ENSMUSG00000052909, Fastkd3, Mtrr, Gm47656, Mir466f-4, Gm4057, ENSMUSG00000093587, Irx2, ENSMUSG00000080966, Lrrc14b, Gm5626, Ell2, ENSMUSG00000114125, Gm48302, Gm23127, Gm8288, Slf1, 2210408I21Rik, ENSMUSG00000114639, Gm48568, Polr3g, Mblac2, ENSMUSG00000050334,
Rasa1, Gm37054, Gm22778, ENSMUSG00000082488, Fam151b, Serinc5, Gm47075, Pde8b, Aggf1, F2rl2, Gm50469, Ankdd1b, Gm17622, Gm48138, Arhgef28, Gm29501, 2310020H05Rik, Gm26559, Mccc2, Gm48452, Gm24261, Gm2534, ENSMUSG00000114717, ENSMUSG00000084733, Lrrc70,
Gm48457, ENSMUSG00000077261, ENSMUSG00000093334, Elovl7, ENSMUSG00000114519, 3110015C05Rik, ENSMUSG00000086092, Slc38a9, Gm47462, A430090L17Rik, Gm47040, Itga2, Pelo, Gm10734, Gm9633, Gm10732, Gm48265, Gm48342, Gm20769, Gm2897, Fezf2, Gm15913, Gm48859, Saysd1, Kcnk16,
Ecd, Fam149b, Mrps16, Cfap70, ENSMUSG00000088456, Kat6b, Comtd1, ENSMUSG00000114205, Gm17105, Gm53005, ENSMUSG00000077081, Gm18215, Gm47414, Gm50467, Prkcd, Sh3bp5, ENSMUSG00000057606, Ercc6, Gm49029, Gm49129, Gm49202, ENSMUSG00000115431, Cdhr1, ENSMUSG00000093383, ENSMUSG00000115659,
ENSMUSG00000090180, Ear2, Gm32857, Gm17173, ENSMUSG00000115209, ENSMUSG00000082475, Ubb-ps, Gm15222, Gm48910, Gm48917, Gm15562, Mapk1ip1l, ENSMUSG00000114977, 4930572G02Rik, Otx2, Otx2os1, Gm49154, Gm49133, Or4k15, Or4k1, Or4m1, Or11g24, Rnase6, ENSMUSG00000114985, Rnase1,
Ear14, ENSMUSG00000115827, Chd8, Sall2, Or10g1b, Or4e5, ENSMUSG00000105548, ENSMUSG00000096417, Trav13-2, Trav14-3, Trav17, Trav23, Trdd2, Trdj2, Traj47, Traj24, Traj23, Traj12, Traj11, ENSMUSG00000115270, Ajuba, Slc7a8, Slc22a17, Efs, ENSMUSG00000093452,
Jph4, Carmil3, Irf9, Cbln3, Mcpt2, Gzmb, Parp4, Cpap, Il17d, Fgf9, Gm48453, Cdadc1, ENSMUSG00000114948, ENSMUSG00000115627, Kcnrg, Ints6, Xkr6, Pinx1, ENSMUSG00000090785, Msra, Scara3, Gulo, Gm6878, 4930438E09Rik, Gm20667,
Adamdec1, 9930012K11Rik, Fndc3a, Gm49165, Gm49164, Kctd4, Gtf2f2, Ccdc122, Lacc1, Enox1, Gm49002, Gm48954, ENSMUSG00000092774, Zfp957, Elf1, Olfm4, Gm19311, Gm36946, Gm48942, Gm18926, ENSMUSG00000096444, Gm49220, ENSMUSG00000054391, Gm41231, Commd6,
Mycbp2, 1700087I21Rik, Obi1, ENSMUSG00000092664, Slitrk5, Gm53007, Gm31072, 1700100I10Rik, Gpc5, Mir6239, Dct, Gm22379, ENSMUSG00000115835, Gm6254, ENSMUSG00000075465, Fgf14, ENSMUSG00000115490, Gm49074, Prkaa1, Dab2, Rictor, Gm38282, Gdnf, Cplane1, Nipbl,
Gm10389, Gm24844, Zfr, Gm49240, ENSMUSG00000115356, Gm9630, Gm41277, ENSMUSG00000095678, ENSMUSG00000115355, Basp1, Myo10, Gm49268, Gm19883, ENSMUSG00000055416, Cct5, Atpsckmt, Gm49285, ENSMUSG00000107924, Gm32618, 4930592A05Rik, Gm49088, Matn2, 9430069I07Rik, ENSMUSG00000115685, Gm49262,
ENSMUSG00000115127, Gm10384, Gm15941, Slc25a32, Dcaf13, ENSMUSG00000115230, ENSMUSG00000097805, Gm25093, Gm53014, Derl1, Ntaq1, ENSMUSG00000115576, Gm24041, Mtss1, Gm19510, Gm23835, Gsdmc, Gsdmcl1, Gm25628, ENSMUSG00000115646, Gm27153, Dnaaf11, Tmem71, ENSMUSG00000099958, Ptp4a3,
Them6, Slurp2, Ly6d, Cyp11b2, Ly6m, Ly6a2, ENSMUSG00000068348, Gm3454, Mroh6, ENSMUSG00000116475, Mir1942, ENSMUSG00000088128, Grina, Spatc1, Scrt1, Catsperq, Cpsf1, Zfp7, Gm49527, Gm24056, Apol9a, Gm49410, Tmprss6, Gm49490, Sstr3,
Cdc42ep1, Sh3bp1, Gm49510, H1f0, Micall1, Pick1, Gm49486, Csnk1e, Kdelr3, Gm16575, Grap2, Mir6957, Dnajb7, Tob2, Gm49476, Csdc2, Mei1, Ccdc134, Septin3, Gm49421, Cyp2d32-ps, ENSMUSG00000098867, Gm20324, Serhl, ENSMUSG00000116338
